Organism: Saccharomyces cerevisiae S288C
Source: Alliance of Genome Resources disease annotations
Evidence codes: IEA electronic annotation

Associated genes (1):
- UFD4 (putative ubiquitin-protein ligase UFD4): implicated via orthology, IEA based on TRIP12 (Hsa)

Disease: Clark-Baraitser syndrome
An autosomal dominant intellectual developmental disorder that has material basis in heterozygous mutation in the TRIP12 gene on chromosome 2q36.
Identifier: DOID:0080234
Synonyms: autosomal dominant intellectual disability 49; autosomal dominant mental retardation 49; Baraitser Syndrome; CLABARS; MRD49
Parent terms: is a autosomal dominant intellectual developmental disorder; is a hydrocephalus; is a syndrome; is a Facies; is a Growth Disorders; is a obesity
